GO term: positive regulation of male germ cell proliferation
Species: Homo sapiens
Database: Gene Ontology annotations
Description: Any process that activates or increases the frequency, rate or extent of male germ cell proliferation.
Identifier: GO:2000256
Parent terms: is a positive regulation of germ cell proliferation; is a positive regulation of reproductive process; is a regulation of male germ cell proliferation
Regulates: positively regulates male germ cell proliferation
Aspect: biological process
Evidence codes: ISS sequence or structural similarity

Genes annotated directly (1):
- CIB1 (calcium and integrin binding 1): involved in, ISS
